Phenotype: sensillum basiconicum
Species: Drosophila melanogaster
Database: FlyBase phenotype annotations (phenotypic class, or the anatomical structure affected)

Genes whose perturbation gives this phenotype (1):
- amos (absent MD neurons and olfactory sensilla): amos<2> PMID:12925594; amos<1> PMID:12925594
